protein folding chaperone complex
Arabidopsis thaliana, Gene Ontology annotations

A protein complex required for the non-covalent folding or unfolding, maturation, stabilization or assembly or disassembly of macromolecular structures. Usually active during or immediately after completion of translation. Many chaperone complexes contain heat shock proteins.

Identifier: GO:0101031
Parent terms: is a intracellular protein-containing complex
Child terms with annotated genes: chaperonin-containing T-complex (9)
Aspect: cellular component
Evidence codes: IBA biological aspect of ancestor; IDA direct assay; IEA electronic annotation; IMP mutant phenotype; ISS sequence or structural similarity

Genes annotated directly (6):
- HSP21 (heat shock protein 21): part of, IMP PMID:28325834; IBA
- AT4G24330 (hypothetical protein (DUF1682)): part of, IBA
- AT5G49945 (hypothetical protein (DUF1682)): part of, IBA
- AT4G02450 (HSP20-like chaperones superfamily protein): part of, IDA PMID:20349287; IEA
- AT3G47650 (DnaJ/Hsp40 cysteine-rich domain superfamily protein): part of, IDA PMID:29217567; ISS; IBA
- AT3G03773 (HSP20-like chaperones superfamily protein): part of, IDA PMID:20349287

Further genes annotated to more specific terms (9):
AT1G24510, AT3G02530, AT3G03960, AT3G11830, AT3G18190, AT5G16070, AT5G20890, AT5G26360, TCP-1
